Organism: Xenopus tropicalis
Source: Gene Ontology annotations
Aspect: molecular function
Evidence codes: IBA biological aspect of ancestor

Genes annotated directly (1):
- bin1 (bridging integrator 1): enables, IBA

GO term: tau protein binding
Binding to tau protein. tau is a microtubule-associated protein, implicated in Alzheimer's disease, Down Syndrome and ALS.
Identifier: GO:0048156
Parent terms: is a cytoskeletal protein binding
